Disease: obsessive-compulsive disorder
Species: Mus musculus
Database: Alliance of Genome Resources disease annotations
Description: An anxiety disorder that involves unwanted and repeated thoughts, feelings, ideas, sensations (obsessions), or behaviors that make them feel driven to do something (compulsions).
Identifier: DOID:10933
Synonyms: anancastic neurosis; anankastic personality; obsessive-compulsive disorders; obsessive-compulsive neuroses; obsessive-compulsive neurosis; OCD
Parent terms: is a anxiety disorder
Evidence codes: IEA electronic annotation

Associated genes (7):
- Bdnf (brain derived neurotrophic factor): implicated via orthology, IEA based on BDNF (Hsa) | marker via orthology, IEA based on Bdnf (Rno)
- Comt (catechol-O-methyltransferase): implicated via orthology, IEA based on COMT (Hsa)
- Creb1 (cAMP responsive element binding protein 1): implicated via orthology, IEA based on Creb1 (Rno)
- Gdnf (glial cell line derived neurotrophic factor): marker via orthology, IEA based on Gdnf (Rno)
- Hras (Hras proto-oncogene, GTPase): implicated via orthology, IEA based on HRAS (Hsa)
- Htr2a (5-hydroxytryptamine (serotonin) receptor 2A): implicated via orthology, IEA based on HTR2A (Hsa)
- Slc6a4 (solute carrier family 6 (neurotransmitter transporter, serotonin), member 4): implicated via orthology, IEA based on SLC6A4 (Hsa)
